# CHD8 (chromodomain helicase DNA binding protein 8)

Organism: Homo sapiens
Source: TransmiR v3, ChIP-seq

Level 1: binding at a predicted promoter (368):
hsa-mir-3908, hsa-mir-671, hsa-mir-6511b-1, hsa-mir-12115, hsa-mir-5100, hsa-mir-6770-2, hsa-mir-8057, hsa-mir-4731, hsa-mir-3140, hsa-mir-3909, hsa-mir-10226, hsa-mir-4452, hsa-mir-6504, hsa-mir-3692, hsa-mir-3185, hsa-mir-1267, hsa-mir-9898, hsa-mir-125b-2, hsa-mir-4662a, hsa-mir-4522, hsa-mir-6784, hsa-mir-5192, hsa-mir-16-1, hsa-mir-198, hsa-mir-12127,
hsa-mir-199a-2, hsa-mir-1279, hsa-mir-4633, hsa-mir-3679, hsa-mir-10525, hsa-mir-873, hsa-mir-6859-2, hsa-mir-10526, hsa-mir-658, hsa-mir-12114, hsa-mir-4322, hsa-mir-3124, hsa-mir-7705, hsa-mir-1538, hsa-mir-4672, hsa-mir-3928, hsa-mir-181b-2, hsa-mir-4287, hsa-mir-9903, hsa-mir-6511a-2, hsa-mir-625, hsa-mir-342, hsa-mir-3665, hsa-mir-3681, hsa-mir-1234,
hsa-mir-617, hsa-mir-3156-3, hsa-mir-3661, hsa-mir-489, hsa-mir-4638, hsa-mir-4306, hsa-mir-3179-2, hsa-mir-3180-5, hsa-mir-7978, hsa-mir-8065, hsa-mir-654, hsa-mir-4447, hsa-mir-6855, hsa-mir-6090, hsa-mir-204, hsa-mir-4757, hsa-mir-8089, hsa-mir-23a, hsa-mir-6869, hsa-mir-10523, hsa-mir-3182, hsa-mir-129-2, hsa-mir-378h, hsa-mir-2355, hsa-mir-12125,
hsa-mir-12135, hsa-mir-4442, hsa-mir-6782, hsa-mir-718, hsa-mir-4775, hsa-mir-4526, hsa-mir-1225, hsa-mir-6809, hsa-mir-3666, hsa-mir-6736, hsa-mir-8082, hsa-mir-3650, hsa-mir-4514, hsa-mir-6810, hsa-mir-3648-2, hsa-mir-12118, hsa-mir-661, hsa-mir-548g, hsa-mir-6742, hsa-mir-214, hsa-mir-133a-1, hsa-mir-3670-1, hsa-mir-613, hsa-mir-944, hsa-mir-8058,
hsa-mir-1-1, hsa-mir-5682, hsa-mir-3917, hsa-mir-9-1, hsa-mir-320e, hsa-mir-6729, hsa-mir-4746, hsa-mir-10397, hsa-mir-6861, hsa-mir-527, hsa-mir-26a-1, hsa-mir-3670-4, hsa-mir-4800, hsa-mir-3180-3, hsa-mir-4469, hsa-mir-628, hsa-mir-548ak, hsa-mir-4304, hsa-mir-3085, hsa-mir-670, hsa-mir-4754, hsa-mir-3180-2, hsa-mir-9899, hsa-mir-6509, hsa-mir-5002,
hsa-mir-4534, hsa-mir-4474, hsa-mir-12123, hsa-mir-1302-1, hsa-mir-3155a, hsa-mir-1185-1, hsa-mir-4709, hsa-mir-2054, hsa-mir-6510, hsa-mir-5684, hsa-mir-376a-1, hsa-mir-4801, hsa-mir-3179-1, hsa-mir-567, hsa-mir-5188, hsa-mir-7161, hsa-mir-99a, hsa-mir-21, hsa-mir-4440, hsa-mir-548y, hsa-mir-135a-2, hsa-mir-616, hsa-mir-4696, hsa-mir-1302-3, hsa-mir-1913,
hsa-mir-548i-2, hsa-mir-125b-1, hsa-mir-6842, hsa-mir-934, hsa-mir-548v, hsa-mir-12129, hsa-mir-3613, hsa-mir-8078, hsa-mir-4680, hsa-mir-6760, hsa-mir-1843, hsa-mir-3195, hsa-mir-7-3, hsa-mir-6778, hsa-mir-6073, hsa-mir-3145, hsa-mir-4660, hsa-mir-5700, hsa-mir-582, hsa-mir-6089-1, hsa-mir-1302-2, hsa-mir-760, hsa-mir-12136, hsa-mir-2467, hsa-mir-1302-9,
hsa-mir-11401, hsa-mir-6880, hsa-mir-376b, hsa-mir-3913-2, hsa-mir-1915, hsa-mir-568, hsa-mir-376a-2, hsa-mir-4750, hsa-mir-3658, hsa-mir-6820, hsa-mir-3135b, hsa-mir-2682, hsa-mir-7854, hsa-mir-12119, hsa-mir-4314, hsa-mir-1-2, hsa-mir-4667, hsa-mir-3680-2, hsa-mir-6799, hsa-mir-3926-1, hsa-mir-300, hsa-mir-219a-1, hsa-mir-4728, hsa-mir-4441, hsa-mir-6764,
hsa-mir-4705, hsa-mir-5692c-2, hsa-mir-3183, hsa-mir-5087, hsa-mir-4794, hsa-mir-22, hsa-mir-7973-2, hsa-mir-10522, hsa-mir-4451, hsa-mir-4255, hsa-mir-4767, hsa-mir-4296, hsa-mir-146b, hsa-mir-3622a, hsa-mir-1303, hsa-mir-11400, hsa-mir-563, hsa-mir-12130, hsa-mir-145, hsa-mir-3919, hsa-mir-7154, hsa-mir-4690, hsa-mir-6762, hsa-mir-7845, hsa-mir-6717,
hsa-mir-6796, hsa-mir-3678, hsa-mir-4465, hsa-mir-3670-2, hsa-mir-4714, hsa-mir-5680, hsa-mir-10394, hsa-mir-199b, hsa-mir-4530, hsa-mir-1243, hsa-mir-7-2, hsa-mir-6853, hsa-mir-3179-3, hsa-mir-12122, hsa-mir-10393, hsa-mir-3180-1, hsa-mir-5703, hsa-mir-202, hsa-mir-548o, hsa-mir-5693, hsa-mir-4678, hsa-mir-27a, hsa-mir-5194, hsa-mir-6823, hsa-mir-938,
hsa-mir-3132, hsa-mir-3188, hsa-mir-133a-2, hsa-mir-4747, hsa-mir-550a-1, hsa-mir-508, hsa-mir-942, hsa-mir-3170, hsa-let-7c, hsa-mir-3154, hsa-mir-6083, hsa-mir-8485, hsa-mir-181a-2, hsa-mir-4666a, hsa-mir-6529, hsa-mir-4666b, hsa-mir-4520-1, hsa-mir-6129, hsa-mir-5571, hsa-mir-4671, hsa-mir-4796, hsa-mir-548j, hsa-mir-3664, hsa-mir-24-2, hsa-mir-487a,
hsa-mir-1302-10, hsa-mir-143, hsa-mir-569, hsa-mir-4473, hsa-mir-4436b-1, hsa-mir-12120, hsa-mir-211, hsa-mir-3714, hsa-mir-6859-4, hsa-mir-4508, hsa-mir-11399, hsa-mir-618, hsa-mir-4669, hsa-mir-4674, hsa-mir-10400, hsa-mir-6870, hsa-mir-1470, hsa-mir-100, hsa-mir-548ax, hsa-mir-4778, hsa-mir-10396a, hsa-mir-3913-1, hsa-mir-564, hsa-mir-3939, hsa-mir-10395,
hsa-mir-137, hsa-mir-1282, hsa-mir-124-2, hsa-mir-7703, hsa-mir-1179, hsa-mir-1251, hsa-mir-3143, hsa-mir-190a, hsa-mir-5584, hsa-mir-5696, hsa-mir-4789, hsa-mir-653, hsa-mir-3180-4, hsa-mir-4486, hsa-mir-7112, hsa-mir-3910-1, hsa-mir-4329, hsa-mir-1301, hsa-mir-876, hsa-mir-15a, hsa-mir-6852, hsa-mir-548ah, hsa-mir-4688, hsa-mir-376c, hsa-mir-6754,
hsa-mir-8076, hsa-mir-8063, hsa-mir-6835, hsa-mir-1181, hsa-mir-4681, hsa-mir-639, hsa-mir-9-2, hsa-mir-6836, hsa-mir-604, hsa-mir-197, hsa-mir-3134, hsa-mir-1184-1, hsa-mir-5191, hsa-mir-4737, hsa-mir-3938, hsa-mir-4466, hsa-mir-3126, hsa-mir-4488, hsa-mir-3179-4, hsa-mir-4500, hsa-mir-3199-1, hsa-mir-2276, hsa-mir-6813, hsa-mir-4712, hsa-mir-2681,
hsa-mir-4519, hsa-mir-935, hsa-mir-8083, hsa-let-7a-2, hsa-mir-548f-3, hsa-mir-219b, hsa-mir-3922, hsa-mir-4450, hsa-mir-3921, hsa-mir-4764, hsa-mir-548s, hsa-mir-4323, hsa-mir-548x, hsa-mir-5190, hsa-mir-615, hsa-mir-5787, hsa-mir-5706, hsa-mir-3202-1

Level 2: binding at a promoter supported by high-throughput data (532):
hsa-let-7a-1, hsa-let-7d, hsa-let-7e, hsa-let-7f-1, hsa-let-7f-2, hsa-let-7g, hsa-let-7i, hsa-mir-101-1, hsa-mir-103a-1, hsa-mir-103a-2, hsa-mir-105-1, hsa-mir-105-2, hsa-mir-106b, hsa-mir-107, hsa-mir-1178, hsa-mir-1180, hsa-mir-1183, hsa-mir-1200, hsa-mir-1226, hsa-mir-1227, hsa-mir-1228, hsa-mir-1229, hsa-mir-1231, hsa-mir-1236, hsa-mir-1237,
hsa-mir-1238, hsa-mir-1248, hsa-mir-1252, hsa-mir-1254-1, hsa-mir-1255b-2, hsa-mir-1256, hsa-mir-125a, hsa-mir-1262, hsa-mir-1268b, hsa-mir-1270, hsa-mir-1271, hsa-mir-1272, hsa-mir-1273c, hsa-mir-1273d, hsa-mir-1276, hsa-mir-1277, hsa-mir-1278, hsa-mir-128-1, hsa-mir-1281, hsa-mir-1284, hsa-mir-1285-1, hsa-mir-1286, hsa-mir-1287, hsa-mir-1288, hsa-mir-1289-1,
hsa-mir-1290, hsa-mir-1291, hsa-mir-1292, hsa-mir-1293, hsa-mir-1294, hsa-mir-1296, hsa-mir-1302-11, hsa-mir-1302-4, hsa-mir-1304, hsa-mir-1305, hsa-mir-1306, hsa-mir-1307, hsa-mir-130a, hsa-mir-130b, hsa-mir-1322, hsa-mir-1343, hsa-mir-140, hsa-mir-148b, hsa-mir-151a, hsa-mir-1539, hsa-mir-15b, hsa-mir-16-2, hsa-mir-17, hsa-mir-1825, hsa-mir-186,
hsa-mir-18a, hsa-mir-1908, hsa-mir-1909, hsa-mir-191, hsa-mir-1914, hsa-mir-196a-1, hsa-mir-19a, hsa-mir-19b-1, hsa-mir-20a, hsa-mir-2110, hsa-mir-2116, hsa-mir-219a-2, hsa-mir-2277, hsa-mir-2278, hsa-mir-23b, hsa-mir-24-1, hsa-mir-25, hsa-mir-26a-2, hsa-mir-26b, hsa-mir-27b, hsa-mir-28, hsa-mir-2861, hsa-mir-2909, hsa-mir-29b-2, hsa-mir-29c,
hsa-mir-301a, hsa-mir-301b, hsa-mir-3064, hsa-mir-30b, hsa-mir-30c-1, hsa-mir-30d, hsa-mir-30e, hsa-mir-3115, hsa-mir-3121, hsa-mir-3122, hsa-mir-3125, hsa-mir-3127, hsa-mir-3128, hsa-mir-3130-2, hsa-mir-3133, hsa-mir-3136, hsa-mir-3137, hsa-mir-3138, hsa-mir-3139, hsa-mir-3146, hsa-mir-3150a, hsa-mir-3151, hsa-mir-3153, hsa-mir-3158-1, hsa-mir-3160-1,
hsa-mir-3162, hsa-mir-3163, hsa-mir-3164, hsa-mir-3165, hsa-mir-3173, hsa-mir-3174, hsa-mir-3175, hsa-mir-3176, hsa-mir-3177, hsa-mir-3184, hsa-mir-3192, hsa-mir-3198-1, hsa-mir-3198-2, hsa-mir-3199-2, hsa-mir-32, hsa-mir-320a, hsa-mir-320b-2, hsa-mir-324, hsa-mir-339, hsa-mir-33a, hsa-mir-340, hsa-mir-345, hsa-mir-3605, hsa-mir-3607, hsa-mir-3609,
hsa-mir-361, hsa-mir-3610, hsa-mir-3611, hsa-mir-3618, hsa-mir-3620, hsa-mir-3651, hsa-mir-3652, hsa-mir-3653, hsa-mir-3654, hsa-mir-3655, hsa-mir-3656, hsa-mir-3657, hsa-mir-3662, hsa-mir-3671, hsa-mir-3677, hsa-mir-3680-1, hsa-mir-3684, hsa-mir-3688-2, hsa-mir-3691, hsa-mir-378d-2, hsa-mir-378j, hsa-mir-3912, hsa-mir-3916, hsa-mir-3940, hsa-mir-3941,
hsa-mir-3942, hsa-mir-3944, hsa-mir-3960, hsa-mir-3973, hsa-mir-3975, hsa-mir-3978, hsa-mir-423, hsa-mir-425, hsa-mir-4258, hsa-mir-4263, hsa-mir-4270, hsa-mir-4285, hsa-mir-4292, hsa-mir-4295, hsa-mir-4326, hsa-mir-4422, hsa-mir-4424, hsa-mir-4434, hsa-mir-4438, hsa-mir-4444-1, hsa-mir-4448, hsa-mir-4449, hsa-mir-4453, hsa-mir-4458, hsa-mir-4459,
hsa-mir-4467, hsa-mir-4470, hsa-mir-4479, hsa-mir-4480, hsa-mir-4485, hsa-mir-4489, hsa-mir-4498, hsa-mir-4503, hsa-mir-4504, hsa-mir-4512, hsa-mir-4515, hsa-mir-4517, hsa-mir-4523, hsa-mir-4528, hsa-mir-454, hsa-mir-4635, hsa-mir-4637, hsa-mir-4641, hsa-mir-4642, hsa-mir-4644, hsa-mir-4646, hsa-mir-4647, hsa-mir-4651, hsa-mir-4653, hsa-mir-4654,
hsa-mir-4655, hsa-mir-4657, hsa-mir-4658, hsa-mir-4659a, hsa-mir-4663, hsa-mir-4665, hsa-mir-4668, hsa-mir-4673, hsa-mir-4676, hsa-mir-4677, hsa-mir-4684, hsa-mir-4687, hsa-mir-4691, hsa-mir-4695, hsa-mir-4700, hsa-mir-4701, hsa-mir-4706, hsa-mir-4707, hsa-mir-4720, hsa-mir-4721, hsa-mir-4723, hsa-mir-4727, hsa-mir-4730, hsa-mir-4733, hsa-mir-4735,
hsa-mir-4738, hsa-mir-4741, hsa-mir-4742, hsa-mir-4744, hsa-mir-4745, hsa-mir-4748, hsa-mir-4749, hsa-mir-4751, hsa-mir-4753, hsa-mir-4755, hsa-mir-4762, hsa-mir-4766, hsa-mir-4771-2, hsa-mir-4774, hsa-mir-4777, hsa-mir-4779, hsa-mir-4781, hsa-mir-4782, hsa-mir-4784, hsa-mir-4785, hsa-mir-4786, hsa-mir-4793, hsa-mir-4797, hsa-mir-4804, hsa-mir-484,
hsa-mir-490, hsa-mir-491, hsa-mir-4999, hsa-mir-499a, hsa-mir-5000, hsa-mir-5001, hsa-mir-5004, hsa-mir-5006, hsa-mir-5009, hsa-mir-5010, hsa-mir-5047, hsa-mir-5088, hsa-mir-5089, hsa-mir-5090, hsa-mir-5091, hsa-mir-5094, hsa-mir-5096, hsa-mir-5187, hsa-mir-544b, hsa-mir-548a-3, hsa-mir-548ac, hsa-mir-548al, hsa-mir-548am, hsa-mir-548aq, hsa-mir-548ar,
hsa-mir-548at, hsa-mir-548au, hsa-mir-548aw, hsa-mir-548b, hsa-mir-548bb, hsa-mir-548d-1, hsa-mir-548e, hsa-mir-548k, hsa-mir-548l, hsa-mir-548n, hsa-mir-548o-2, hsa-mir-548t, hsa-mir-548u, hsa-mir-550a-2, hsa-mir-550a-3, hsa-mir-551b, hsa-mir-553, hsa-mir-555, hsa-mir-556, hsa-mir-5572, hsa-mir-558, hsa-mir-5581, hsa-mir-5582, hsa-mir-5585, hsa-mir-5587,
hsa-mir-561, hsa-mir-562, hsa-mir-5687, hsa-mir-5690, hsa-mir-5697, hsa-mir-5699, hsa-mir-571, hsa-mir-576, hsa-mir-579, hsa-mir-580, hsa-mir-581, hsa-mir-583, hsa-mir-586, hsa-mir-588, hsa-mir-589, hsa-mir-590, hsa-mir-591, hsa-mir-593, hsa-mir-597, hsa-mir-598, hsa-mir-600, hsa-mir-601, hsa-mir-603, hsa-mir-607, hsa-mir-6070,
hsa-mir-6075, hsa-mir-6079, hsa-mir-6081, hsa-mir-611, hsa-mir-612, hsa-mir-6125, hsa-mir-6132, hsa-mir-6133, hsa-mir-619, hsa-mir-620, hsa-mir-621, hsa-mir-623, hsa-mir-624, hsa-mir-626, hsa-mir-627, hsa-mir-630, hsa-mir-632, hsa-mir-636, hsa-mir-637, hsa-mir-638, hsa-mir-640, hsa-mir-641, hsa-mir-643, hsa-mir-644a, hsa-mir-647,
hsa-mir-648, hsa-mir-6501, hsa-mir-6505, hsa-mir-6506, hsa-mir-6507, hsa-mir-6508, hsa-mir-6511a-1, hsa-mir-6511b-2, hsa-mir-6512, hsa-mir-6514, hsa-mir-6515, hsa-mir-6516, hsa-mir-652, hsa-mir-659, hsa-mir-664a, hsa-mir-664b, hsa-mir-6719, hsa-mir-6721, hsa-mir-6726, hsa-mir-6727, hsa-mir-6728, hsa-mir-6733, hsa-mir-6734, hsa-mir-6735, hsa-mir-6738,
hsa-mir-6739, hsa-mir-6740, hsa-mir-6741, hsa-mir-6747, hsa-mir-6749, hsa-mir-6750, hsa-mir-6751, hsa-mir-6752, hsa-mir-6755, hsa-mir-6758, hsa-mir-6759, hsa-mir-6766, hsa-mir-6767, hsa-mir-6768, hsa-mir-6769a, hsa-mir-6770-1, hsa-mir-6770-3, hsa-mir-6776, hsa-mir-6779, hsa-mir-6780a, hsa-mir-6780b, hsa-mir-6783, hsa-mir-6785, hsa-mir-6786, hsa-mir-6789,
hsa-mir-6790, hsa-mir-6791, hsa-mir-6793, hsa-mir-6795, hsa-mir-6797, hsa-mir-6798, hsa-mir-6800, hsa-mir-6801, hsa-mir-6802, hsa-mir-6803, hsa-mir-6804, hsa-mir-6805, hsa-mir-6806, hsa-mir-6807, hsa-mir-6808, hsa-mir-6812, hsa-mir-6816, hsa-mir-6817, hsa-mir-6818, hsa-mir-6821, hsa-mir-6822, hsa-mir-6824, hsa-mir-6825, hsa-mir-6826, hsa-mir-6827,
hsa-mir-6831, hsa-mir-6832, hsa-mir-6833, hsa-mir-6834, hsa-mir-6837, hsa-mir-6838, hsa-mir-6839, hsa-mir-6840, hsa-mir-6843, hsa-mir-6844, hsa-mir-6847, hsa-mir-6849, hsa-mir-6850, hsa-mir-6854, hsa-mir-6856, hsa-mir-6857, hsa-mir-6859-1, hsa-mir-6859-3, hsa-mir-6862-1, hsa-mir-6862-2, hsa-mir-6866, hsa-mir-6868, hsa-mir-6871, hsa-mir-6873, hsa-mir-6874,
hsa-mir-6875, hsa-mir-6877, hsa-mir-6878, hsa-mir-6879, hsa-mir-6882, hsa-mir-6884, hsa-mir-6885, hsa-mir-6886, hsa-mir-6888, hsa-mir-6889, hsa-mir-6890, hsa-mir-6892, hsa-mir-6893, hsa-mir-6894, hsa-mir-6895, hsa-mir-7-1, hsa-mir-7106, hsa-mir-7108, hsa-mir-7109, hsa-mir-7111, hsa-mir-7113, hsa-mir-7150, hsa-mir-7156, hsa-mir-744, hsa-mir-761,
hsa-mir-762, hsa-mir-765, hsa-mir-767, hsa-mir-769, hsa-mir-7706, hsa-mir-7851, hsa-mir-7856, hsa-mir-7974, hsa-mir-7976, hsa-mir-8055, hsa-mir-8064, hsa-mir-8072, hsa-mir-8073, hsa-mir-8075, hsa-mir-8077, hsa-mir-877, hsa-mir-887, hsa-mir-922, hsa-mir-92a-1, hsa-mir-93, hsa-mir-933, hsa-mir-937, hsa-mir-939, hsa-mir-940, hsa-mir-941-1,
hsa-mir-941-2, hsa-mir-941-3, hsa-mir-941-4, hsa-mir-941-5, hsa-mir-943, hsa-mir-98, hsa-mir-99b
